Gene list: caffeine
Species: Homo sapiens
Database: Harmonizome dataset Guide to Pharmacology Chemical Ligands of Receptors
Description: A trimethylxanthine in which the three methyl groups are located at positions 1, 3, and 7. A purine alkaloid that occurs naturally in tea and coffee. (Chemical Entities of Biological Interest Ontology, CHEBI_27732)
Link: http://www.guidetopharmacology.org/GRAC/LigandDisplayForward?ligandId=407
Set type: ligand (chemical)
Association: receptor-ligand (chemical) associations by expert curation
Measurement: association by literature curation

Genes (8):
ITPR1, ADORA2A, ADORA1, RYR1, RYR2, ADORA3, ADORA2B, RYR3
